keratohyalin granule
Rattus norvegicus, Gene Ontology annotations

A cytoplasmic, non-membrane bound granule of, at least, keratinocyte. Associated to keratin intermediate filaments and partially crosslinked to the cell envelope.

Identifier: GO:0036457
Parent terms: is a cellular anatomical structure; part of cytoplasm
Aspect: cellular component
Evidence codes: IBA biological aspect of ancestor; ISO sequence orthology

Genes annotated directly (4):
- Flg (filaggrin): is active in, ISO | located in, ISO
- ENSRNOG00000064129: is active in, IBA
- Cela2a (chymotrypsin like elastase 2A): located in, ISO
- ENSRNOG00000064486: is active in, IBA
